GO Molecular Function Annotations 2025
Organism: Homo sapiens
Source: Harmonizome
curated annotations of genes with molecular functions

N-retinylidene-phosphatidylethanolamine flippase activity: ABCA4
somatostatin receptor binding: SHANK1
  Interacting selectively and non-covalently with a somatostatin receptor. (Gene Ontology, GO_0031877)
flavin-dependent sulfhydryl oxidase activity: GFER, QSOX1, QSOX2
galactosylxylosylprotein 3-beta-galactosyltransferase activity: B3GALT6
  Catalysis of the reaction: 4-beta-D-galactosyl-O-beta-D-xylosylprotein + UDP-galactose = 3-beta-D-galactosyl-4-beta-D-galactosyl-O-beta-D-xylosylprotein + UDP. (Gene Ontology, GO_0047220)
hydroxymethylglutaryl-CoA lyase activity: HMGCL, HMGCLL1
  Catalysis of the reaction: (S)-3-hydroxy-3-methylglutaryl-CoA = acetoacetate + acetyl-CoA. (Gene Ontology, GO_0004419)
guanine deaminase activity: GDA
  Catalysis of the reaction: guanine + H2O = xanthine + NH3. (Gene Ontology, GO_0008892)
phosphoribosylglycinamide formyltransferase activity: GART
  Catalysis of the reaction: 10-formyltetrahydrofolate + N1-(5-phospho-D-ribosyl)glycinamide = tetrahydrofolate + N2-formyl-N1-(5-phospho-D-ribosyl)glycinamide. (Gene Ontology, GO_0004644)
lysine-tRNA ligase activity: KARS1
  Catalysis of the reaction: ATP + L-lysine + tRNA(Lys) = AMP + diphosphate + L-lysyl-tRNA(Lys). (Gene Ontology, GO_0004824)
oncostatin-M receptor activity: IL6ST, LIFR, OSMR
  Combining with oncostatin-M and transmitting the signal from one side of the membrane to the other to initiate a change in cell activity. (Gene Ontology, GO_0004924)
diamine N-acetyltransferase activity: SAT2, SATL1, SLC38A1
  Catalysis of the reaction: acetyl-CoA + an alkane-alpha,omega-diamine = CoA + an N-acetyldiamine. (Gene Ontology, GO_0004145)
glutamate-cysteine ligase activity: GCLC, GCLM
  Catalysis of the reaction: L-cysteine + L-glutamate + ATP = L-gamma-glutamyl-L-cysteine + ADP + 2 H(+) + phosphate. (Gene Ontology, GO_0004357)
chenodeoxycholic acid binding: NR1H4
  Interacting selectively and non-covalently with chenodeoxycholic acid. (Gene Ontology, GO_1902122)
biotinidase activity: SP8
  Catalysis of the reaction: biotin amide + H2O = biotin + NH3. (Gene Ontology, GO_0047708)
methylammonium channel activity: AQP8
homogentisate 1,2-dioxygenase activity: HGD
  Catalysis of the reaction: homogentisate + O(2) = 4-maleylacetoacetate + H(+). (Gene Ontology, GO_0004411)
interleukin-15 receptor binding: SYK
  Interacting selectively and non-covalently with the interleukin-15 receptor. (Gene Ontology, GO_0016170)
dITP diphosphatase activity: NUDT16
  Catalysis of the reaction: dITP + H2O = dIMP + diphosphate. (Gene Ontology, GO_0035870)
glucosylceramidase activity: GBA1, GBA2, GBA3, LCT
  Catalysis of the reaction: D-glucosyl-N-acylsphingosine + H2O = D-glucose + N-acylsphingosine. (Gene Ontology, GO_0004348)
proline:sodium symporter activity: SLC38A1, SLC38A2, SLC6A15, SLC6A20, SLC6A7
  Catalysis of the transfer of a solute or solutes from one side of a membrane to the other according to the reaction: proline(out) + Na+(out) = proline(in) + Na+(in). (Gene Ontology, GO_0005298)
phosphoribosylaminoimidazolesuccinocarboxamide synthase activity: PAICS
  Catalysis of the reaction: 5-amino-1-(5-phospho-D-ribosyl)imidazole-4-carboxylate + L-aspartate + ATP = (2S)-2-[5-amino-1-(5-phospho-beta-D-ribosyl)imidazole-4-carboxamido]succinate + ADP + 2 H(+) + phosphate. (Gene Ontology, GO_0004639)
beta-adrenergic receptor activity: ADRB1, ADRB2, ADRB3, GPR88
  Combining with epinephrine or norepinephrine to initiate a change in cell activity via activation of a G protein, with pharmacological characteristics of beta-adrenergic receptors; the activity involves transmitting the signal to the Gs alpha subunit of a heterotrimeric G protein. (Gene Ontology, GO_0004939)
alpha-1,4-glucan glucosyltransferase (NDP-glucose donor) activity: GYS1, GYS2
L-glutamate N-acetyltransferase activity: NAGS
JUN kinase activity: MAPK10, MAPK8, MAPK9
  Catalysis of the reaction: JUN + ATP = JUN phosphate + ADP. This reaction is the phosphorylation and activation of members of the JUN family, a gene family that encodes nuclear transcription factors. (Gene Ontology, GO_0004705)
coenzyme A diphosphatase activity: FITM2, NUDT19, NUDT7
interleukin-18 receptor binding: IL18
  Interacting selectively and non-covalently with the interleukin-18 receptor. (Gene Ontology, GO_0045515)
S-methylmethionine-homocysteine S-methyltransferase activity: BHMT2
  Catalysis of the reaction: S-methyl-L-methionine + L-homocysteine = 2 L-methionine + H+. (Gene Ontology, GO_0061627)
CDP-diacylglycerol-glycerol-3-phosphate 3-phosphatidyltransferase activity: TPGS1
  Catalysis of the reaction: sn-glycerol 3-phosphate + CDP-diacylglycerol = 3-(3-sn-phosphatidyl)-sn-glycerol 1-phosphate + CMP + H(+). (Gene Ontology, GO_0008444)
guanylate cyclase inhibitor activity: NHERF4
  Stops, prevents or reduces the activity of guanylate cyclase. (Gene Ontology, GO_0030251)
N-acetylgalactosaminyl-proteoglycan 3-beta-glucuronosyltransferase activity: CHPF, CHPF2, CHSY1, CHSY3
  Catalysis of the reaction: N-acetyl-beta-D-galactosaminyl-(1,4)-beta-D-glucuronosyl-proteoglycan + UDP-alpha-D-glucuronate = beta-D-glucuronosyl-(1,3)-N-acetyl-beta-D-galactosaminyl-(1,4)-beta-D-glucuronosyl-proteoglycan + UDP. (Gene Ontology, GO_0050510)
